TEX13A (Homo sapiens): relations recorded in curated interaction databases

TEX13A interacts with ASPM (IntAct/BioGRID) [PMID 28514442, 33961781]; ATP5PO (IntAct/BioGRID) [PMID 32296183]; BDH2 (IntAct/BioGRID) [PMID 28514442]; BTG3 (IntAct/BioGRID) [PMID 28514442, 33961781]; CNOT1 (IntAct/BioGRID) [PMID 28514442, 33961781]; CNOT10 (IntAct/BioGRID) [PMID 28514442, 33961781]; CNOT11 (IntAct/BioGRID) [PMID 28514442, 33961781]; CNOT2 (IntAct/BioGRID) [PMID 28514442, 33961781]; CNOT3 (IntAct/BioGRID) [PMID 28514442, 33961781]; CNOT6 (IntAct/BioGRID) [PMID 28514442, 33961781]; CNOT6L (IntAct/BioGRID) [PMID 28514442, 33961781]; CNOT7 (IntAct/BioGRID) [PMID 28514442, 33961781]; CNOT8 (IntAct/BioGRID) [PMID 28514442, 33961781]; CNOT9 (IntAct/BioGRID) [PMID 28514442, 33961781]; GDA (BioGRID) [PMID 33961781]; MYO15B (BioGRID) [PMID 32296183]; OBI1 (BioGRID) [PMID 33961781]; RNF20 (IntAct/BioGRID) [PMID 28514442, 33961781]; RNF40 (IntAct/BioGRID) [PMID 28514442, 33961781]; SETD3 (IntAct/BioGRID) [PMID 28514442, 33961781]; SMARCC2 (IntAct/BioGRID) [PMID 28514442]; SMARCD2 (IntAct/BioGRID) [PMID 28514442, 33961781]; TBC1D10A (IntAct/BioGRID) [PMID 25416956, 32296183]; TEX13B (BioGRID) [PMID 33961781]; TTC23 (IntAct/BioGRID) [PMID 32296183].
TEX13A interacts with TXN (IntAct/BioGRID) [PMID 32296183].